Organism: Homo sapiens
Source: ChEA3 tissue library, liver
Content: genes co-expressed with the factor in samples of this tissue

Co-expressed genes (300):
ZNF526, GRWD1, RPUSD1, GNB1L, PDCD2L, HGS, REEP4, YDJC, SLC52A2, ZNHIT2, RUVBL2, TBL3, PTGES2, DEDD2, TRABD, SHKBP1, PAFAH1B3, WDR18, HSPBP1, FARSA, PAK4, TBCB, ZNF296, PSMC4, TNIP2,
C19orf47, MAF1, NUP62, DDX39A, OTUB1, NCLN, RPS5, TSEN34, SAC3D1, RBM42, UBE2S, NCBP2AS2, TMEM147, UNC93B1, MLST8, RNF220, ADAT3, OXLD1, ASB6, ADISSP, ZBTB45, C19orf25, DTX2, XRCC1, SLC61A1,
POLR2H, NOSIP, GTPBP3, MAST1, PUSL1, DMAC2, NSUN5, BRAT1, SARS2, TOMM40, ZNF524, MRPS12, DOHH, CCDC97, RPS15, RPL18, UBL7, SNAPC2, SGTA, SLC75A1, FBXL18, PPP5C, IDH3B, TMEM115, ZDHHC24,
RIN1, SNRPB, PGP, ZNF580, SLC39A3, RPS16, PYCARD, GEMIN7, ZNF668, PPP2R1A, PCIF1, SNRPD2, EIF3K, MVB12A, RPS19, EXOSC5, MBOAT7, MED16, POLR1G, SIRT7, TIMM29, MZT2A, STRN4, PSMG3, RNASEH2A,
DDX49, IDH3G, PDCD6, LGALS3BP, GPI, B9D2, PRXL2B, CCDC85B, CLPP, NAIF1, ORAI1, ACD, RUNDC1, NICOL1, CYC1, SSNA1, SF3B4, TRMT112, NAA10, SLCO4A1, WRAP73, SAMD10, BLOC1S3, PIF1, RRP9,
NOA1, NUDT14, ACTL10, TRIM7, CCDC142, ALDH16A1, RNF126, BOP1, ABT1, USP21, C15orf61, SYNGR2, LSM4, PRPF31, SMPD2, ZNF687, TMEM201, MRPL10, ESS2, RUSC1, NUBP2, RNF26, TRIM16, EXOSC3, PPP2R5D,
RPLP1, TIMM13, MYG1, CFL1, EIF4A3, MCRS1, THEM6, EGLN2, POP7, ALKBH4, ERCC1, POLR3K, NAA80, TSEN54, TMEM160, VPS72, TONSL, HSF1, SLC25A1, COPE, BLOC1S4, PPP1CA, ZNF581, DPH2, RELB,
NUDT1, ZNF408, CDCA3, TRMT61A, CKS1B, BOLA2, COMMD5, NT5C, EHMT2, TRIM65, BAK1, POLD1, CDC20, IMP4, PKMYT1, ZNF74, MALL, AGTRAP, SMARCB1, MCAT, PFKL, NELFA, SMG9, ALG3, CCDC22,
TECR, CANT1, PIN1, MRPS18A, TMEM11, CD320, POC1A, CENPM, NHP2, ARL2, PHPT1, ZDHHC12, EIF3G, TOR2A, FAM86DP, PUF60, PTRH1, PAXX, MRGBP, ABHD12, TMEM79, RPL36, APEX2, TUBB4B, EXOSC4,
CCNQ, PDCD5, RAVER1, BRMS1, PRICKLE3, RNH1, SNRPC, FIBP, UBE2C, PRMT1, TUBA1C, CHCHD2, GMEB2, MIF, SSBP4, DDA1, TWF2, AARS2, SLC2A6, KRT8P12, ELOF1, RTL8A, EFNA4, ACBD6, TBCC,
HPS6, PGLS, CKLF, NR2C2AP, PAQR4, PWWP2B, CLIC1, MED15, NR1H2, ANKRD54, IRF2BP1, MAP1S, MRPL9, FLAD1, SLC25A19, LIN7B, SCAMP3, ADAP1, FBXW9, JPT1, UQCRFS1P1, NCDN, TRMT2A, TTLL12, RASSF7,
RBM8A, DPP3, RPUSD3, CLTA, CRIP1, PRRT3, ZFPL1, NDUFS8, GUK1, PIGT, STUB1, MAD2L1, HM13, THOC3, MRPS34, C1orf159, TUBGCP2, DTYMK, RP11-364L4.1, CAPN10, CHMP1A, CCDC124, ADRM1, LSM7, DCTPP1

Transcription factor: ZNF574 (zinc finger protein 574)
